Organism: Homo sapiens
Source: ChEA3 tissue library, heart
Content: genes co-expressed with the factor in samples of this tissue

Co-expressed genes (300):
LGALS7, HCRT, STOML3, KRT77, H2AC9P, NT5DC4, HSF5, HTR1A, TRAV16, NPPC, RP11-1K3.1, RP5-831C21.1, LY6G6D, OBP2A, RP11-106M3.5, RP11-373N24.2, HMGA1P5, IFNL4P1, OR6T1, POU3F1, ZNRF4, ADAD1, TBC1D3P1, OBP2B, SSTR4,
IL37, RP3-399J4.1, TAAR6, GRXCR1, KB-1562D12.2, RP1-4G17.5, GAST, CTC-224D3.1, AC255093.2, RP11-178C3.7, SOCS5P2, LTK, FZD10, RP4-730D4.1, ANKRD26P3, RP11-68D16.1, NPM1P11, COL9A3, CTD-2008O4.1, IGKV2D-18, MTND4LP1, DUX4L17, AC004022.8, RP11-434C1.4, BNIP3P9,
FABP5P6, NF1P4, MAGEE2, RP11-667M19.5, RP11-21I4.2, RP11-685B14.3, OC90, SLC27A3, RP11-216M21.4, U82695.5, CALHM3, HBZ, AC005740.4, AHCYP4, SCT, RP11-206P5.2, LRIT2, DYNLT3P1, POU2AF2, MTNR1A, FAM187B, AC104650.1, NDUFA5P10, RPS23P6, TRAJ28,
PGLYRP2, RP4-612B18.3, SPANXC, RP11-1100L3.4, RP11-261C10.8, THEMIS3P, OR9G4, RP11-325M4.2, MPPE1P1, CLEC2L, GRM2, SLC25A6P6, RP11-81M19.1, HGFAC, OTOF, AC005014.5, ASB17, RP11-88I21.1, RP11-302M6.4, TSPY5P, DYTN, RP11-809H16.3, CIMIP2C, OR52A1, RP11-368M16.5,
OR2B2, TRIM50, RP5-1121H13.1, KRT75, ZFP57, FOXE3, CTD-2318O12.1, RP11-49G2.4, JUND, IGKV2-40, RP11-813N20.2, AC006499.7, CICP5, PBX2P1, RP4-560B9.4, STRA8, RPL36AP45, HBZP1, CTB-54O9.9, AC108479.2, ABCB10P1, TSPY2, MTND6P20, TTC39DP, MAGEB1,
AC021016.7, ZNF885P, FOXD4L6, SPATA16, RP11-460N20.3, RP11-170L3.7, RPLP0P11, FAM47DP, RPL39P34, CCT8L2, ATP6V0CP3, CYCSP35, TUBB3P1, ART2BP, RP11-140I16.2, RP11-451H23.2, SNRPD2P2, CTAGE12P, BARHL2, FEV, RP1-13D10.3, RP11-392E22.3, CDRT15P2, PWWP2AP1, OR6M1,
PRSS33, PRELID3BP4, GOLGA8UP, OR2W6P, PRELID2P1, GPR149, CYP4F44P, PPATP1, RP11-108B14.4, PKLR, HBE1, GARIN3, RP4-682E18.1, CERS3, C1DP2, EQTN, RP11-168P6.2, SOX14, RP11-435I10.5, HSPD1P3, MAGEA9B, TSPY8, SNX19P1, IGLV1-41, DHDH,
RP11-215A19.2, AC002075.4, TUBBP9, ACOT12, HCG4P8, PGAM1P1, AKAIN1, RP11-565J7.1, LGALS7B, IGKV2D-40, RP11-162O12.1, UQCRHP1, PRAMEF34P, CTD-2140B24.4, HEY2, FABP12, TUBB8P8, SPATA31B1P, TLX3, AC016831.5, TCF24, CTD-2336H13.1, IGKV2-24, RP11-407N8.4, CCT6P2,
NPR1, LTA, RP11-529J17.1, GH1, RPL21P38, RP11-357K9.2, RP11-505O17.1, ACTG1P13, AC119403.1, SPDYE20P, REN, MAGEB2, IGLV2-28, HNRNPCP8, NR5A1, RP11-52B19.1, RP11-813P10.2, DPPA5P4, PRSS41, RPL7AP33, SNRPCP8, DEFA8P, SAP25, FAM81A, LA16C-360H6.2,
RP11-2C24.5, RP13-672B3.2, OR52B3P, RESP18, BNIP3P34, AC009313.2, GAPDHP52, AC079741.2, RP11-184C23.4, TRIM64B, RPL14P5, RP11-536P16.5, RP11-654E17.2, RP11-356I18.1, RP11-98L5.4, TIMD4, TNN, RP11-368P15.2, NKX6-3, C6orf118, RP11-62L10.1, C18orf63, PRSS29P, TAAR5, RP11-544A12.5,
ZNF849P, RP11-963H4.2, RSL24D1P1, SEMG1, CTD-3074O7.7, GAGE2E, RP11-561B11.1, YY1P2, RP11-973N13.2, PDE6G, TREHP1, ECEL1P3, RP11-744K17.3, RPL35AP26, OPTC, RP11-959F10.6, LA16C-349E11.1, RP11-311D14.1, SCGN, CTD-2224J9.4, MROH3P, RP11-447H19.4, RHOXF1, KIR2DL2, CTD-2320J21.1,
OR12D3, MRPL49P1, OR2AG1, CD8B2, PLVAP, MSLNL, BCL2L12P1, SAGE4P, AC002069.5, MKRN6P, RP11-540B6.3, ANKRD66, CTD-2200P10.1, ZNF285CP, PPP1R11P2, RP1-180M12.1, GAGE10, BTBD17, TUFMP1, RBMX2P2, TRAV18, LL22NC03-80A10.11, EEF1A1P41, MTCO3P18, RP11-326A13.3

Transcription factor: TBX22 (T-box transcription factor 22)
